Organism: Homo sapiens
Source: Rat Genome Database disease ontology annotations
Evidence codes: IAGP association of genotype and phenotype

Genes annotated directly (1):
- ERCC2 (ERCC excision repair 2, TFIIH core complex helicase subunit): IAGP from ClinVar PMID:15982307

Further genes annotated to more specific terms (275):
CRLF2, APOE, ZFP36L2, BCL11B, THBD, GPR183, POLB, QPCT, KMT2A, HDAC1, SLC19A1, EPHX1, H1-2, STAT1, NOTCH3, TYR, FPGS, CFB, MGA, PPP2R5C, EZH2, VDR, SNRPE, IL6, IL10,
ABCG2, BRD2, MIR145, ERG, BMPR1A, RNF20, BCR, PMAIP1, IL7R, PRAME, HK1, P2RX7, IL19, IKZF2, ITGA4, PRKD2, AHR, CCR7, CCR4, CSPG4, CYP1A1, CDKN2B-AS1, IL4, ENG, NSD2,
KDM2B, NT5C2, CYP1A2, CD86, ERCC4, CYBA, TES, TYMS, ARNT, IGHV3-21, PLCG1, CTLA4, P2RY8, CREBBP, IL1RN, BIRC5, RBL2, CYP2C8, LMO1, HNRNPA2B1, SMARCA4, DNMT3A, PTEN, TAL2, ABCB1,
CYP1B1, HFE, ERCC1, CD274, CSNK2B, ACOXL, TDO2, FGA, NUP214, PRKCB, MEFV, WT1, PALB2, CBL, MYB, GNB1, BCL2L1, SUFU, TERT, CD79B, FLT3, RPL11, MSH6, TCF3, KRAS,
GSTT1, TYK2, ATM, CASP8, LILRA4, BMP6, MTRR, DKC1, PHF6, IL2, BCL10, HOXD4, IFNA1, KDM3B, ABL1, F3, CDK6, GFI1B, FH, CNTN2, ATRX, TNFSF8, MIR143, HDAC2, PAX5,
DPYD, CCDC50, KLRC4, STAT5A, ABCC2, NOTCH1, SPI1, TP73, GSTM1, TPMT, CTCF, CCND3, RHOG, IL1B, GH1, RUNX1, CEBPE, TNFSF11, PDGFRA, TM9SF2, BCL2, PRDM14, BMF, VPREB1, NSUN2,
NBN, RPL10, ARID5B, CYP3A5, BCL11A, IL1A, ICAM1, AICDA, TAL1, NRAS, CD46, BAX, JAK3, NF1, CNOT3, GSR, GPX1, RPL5, IL5, TNFSF13, DOT1L, TNFRSF10A, EHMT1, TLX1, FAS,
DNTT, MTR, TNFRSF11A, CAST, HLA-DQA1, TFPI, MS4A1, PON1, CD80, GSTP1, HLA-DQB1, DUX4, MYC, CYP2E1, CPEB1, MTHFR, ICOS, LYL1, PTPN2, FBXW7, JAK1, CSNK1A1, CD163, C11orf21, GATA3,
GPI, CYP2B6, FYN, BTK, CD40LG, EHMT2, IDO1, CSNK2A1, IRF4, TOPBP1, TNF, FARP2, NUP98, VAV1, NQO1, PTPN11, SF3B1, MTOR, IKZF1, CD28, CXCR4, GNAS, TCN2, LEF1, IFNG,
TP53, NOS3, CDKN2A, PTGS2, IDH1, ABO, PAG1, PECAM1, ISX, CCND1, GATA2, AKR1C3, CD5, ITPA, STAT3, IKZF3, CD68, DNMT3B, RB1, CSF3, HMGA1, PLCG2, KDM6A, SP140, HDAC4,
DHFR, ZEB2, CCN2, IRF8, F13A1, ATF7IP, TCL1A, XRCC1, STK11, UQCRH, STAT5B, TFRC, LMO2, ETV6, CD40, MYCN, HLF, HCK, TERF2, IFNA2, CYP2D6, NAT2, TTC12, FOXP3, CARD11

Disease: acute leukemia
A lymphoid leukemia that occurs when a hematopoietic stem cell undergoes malignant transformation into a primitive, undifferentiated cell with abnormal longevity producing large numbers of white blood cells to be produced and enter the blood stream.
Identifier: DOID:12603
Synonyms: stem cell leukaemia; stem cell leukemia
Parent terms: is a lymphoid leukemia
Child terms with annotated genes: acute lymphoblastic leukemia (274); acute biphenotypic leukemia (2)
